Gene set: Priapism
Species: Homo sapiens
Database: Enrichr library Rare Diseases GeneRIF Gene Lists
Set type: genes associated with a disease
Resource: https://www.ncbi.nlm.nih.gov/gene/about-generif

Genes (16):
ACKR1, AQP1, CD36, F13A1, GP1BA, ITGA2, ITGAV, ITGB3, KL, MTHFR, NOS2, NOS3, OPRPN, SLC4A1, SMR3A, TGFBR3
